# 93T449

Organism: Homo sapiens
Source: Enrichr library DepMap CRISPR GeneDependency CellLines 2023
Set type: genes whose CRISPR knockout reduces the fitness of a cancer cell line
Resource: https://depmap.org/

Genes (289):
RB1CC1 PNISR TIGD3 MAP3K7 CROCC H2AC7 ALG6 TPRKB NSMCE1 CD2BP2 FAF2 INTS14 MARCKS TLN1 CAND1 EIF5B RHOA SOX1 SEC23A RPS6KA4 DDRGK1 COG4 ADGRF5 MYD88 AGAP2
MBTD1 NFKBIE VPS36 RNF31 NCOA5 SLC25A46 ATG7 SLC25A38 MCMBP KCNC2 ZNRD2 STAMBP ALX3 STAG2 ASCC3 DNAJC13 ISG15 ATRN CHMP1B SNX15 SPTSSA NACA2 WDR73 ITGB5 C18ORF21
KATNB1 FGFR1 COMMD6 MTR RELA FBXO7 IST1 ATAD5 STARD7 ZC3H10 LRRC37A2 NGLY1 CSH2 POLR1G JMJD6 LCMT1 TEAD1 OTUD5 MZT2A CACNB3 COASY PDCL3 TRAPPC2L TBC1D10B POTEF
CTAGE9 TSPYL5 ZNF511 MTRR ITGAV UBA5 FOXF1 GLMN PTPN1 LRRC37B PTBP1 DAXX ARID1A MARK2 PDPR FOSL1 CENPO UVRAG PCNX3 WAC DICER1 PTK2 INTS13 EPG5 BRAT1
MATR3 PRRC2A GABARAP GATAD2A NSRP1 INTS15 NCDN VPS16 TRAPPC13 KIFBP CWC25 FBXO42 CDS2 MARCHF9 METTL13 HMGA2 MDM2 ATRX TOR2A UFL1 IKBKG TCERG1 MYO1H SMARCC2 ALG10B
IL1R1 H3-4 POM121 UXS1 DMRTB1 RAB5C GON4L MAEA HMGN1 PPTC7 TIPRL WDR26 BET1 PTTG1 UMPS WWTR1 KRABD5 IGLON5 EXOC4 AIFM1 ATG5 ADAT3 CIRSR RSPH9 EXT1
LEMD2 MMACHC SEC62 AUP1 ATG3 ALG8 DYNC1LI2 DERL2 ADAM11 FPGS TMX2 CD44 C19orf25 BRD2 ZBTB7A MGAT1 RNF11 USE1 CTC1 CAD ATXN10 NR2C1 KRTAP5-3 CERS3 RASGRP2
NSMCE2 AMBRA1 GLIPR1L1 RBM33 STT3A OST4 DDI2 ZNF638 SLTM MON2 ALG5 FERMT2 PMM2 SPCS1 MAP3K11 CUL2 PGM3 UBE2V1 PPME1 TRMT6 RNF40 PIGC MSL1 ANAPC13 MYOC
UNC50 BECN1 BRAP UBR5 MARCHF5 PKN2 NDE1 SRSF4 TFG UBE2G2 ATG9A MBD2 SRSF9 SVBP PLCXD3 UNC45A CCDC6 RGPD4 UFM1 NUP58 EHD1 KDM8 FAM3B CSDE1 EGLN1
ATG12 FUBP1 SEPTIN2 ATG4B ELOF1 PCNP B3GAT3 PHF12 ZEB2 MED10 USP18 TUBB4B SCYL1 MED7 TXNDC9 AQP7 HNRNPA1L2 SYNCRIP MTA2 NDFIP2 HDDC3 UBIAD1 H2AC8 FBLIM1 INPP5K
NUP35 MAP2K7 VEZT DUXA ZNFX1 TEN1 G6PD TIPARP H3C11 ADRM1 ICE2 BMAL1 RPP25L CTDNEP1 CCDC12 ZFC3H1 HSF1 SOCS3 CAPS2 ESCO2 PI4KB ARHGAP11A VCL PIK3R4 SERF2
TAF1D SNRNP48 BAP1 KCNK4 CNN2 TIMM17A EAF1 PABIR1 RBM10 UFC1 DNAJC19 EPOP DCTN1 CYP27B1
